# VSX2 (visual system homeobox 2)

Organism: Homo sapiens
Source: ChEA3 tissue library, liver
Content: genes co-expressed with the factor in samples of this tissue

Co-expressed genes (300):
KLRF2, SIX6, SFTPB, KCNB2, WFDC12, AP000641.1, MTRNR2L4, MYH8, MYL1, PCDH9, FAM216B, NMU, NECAP1P1, OR5P3, FAT2, HAUS1P3, CLEC2A, PAX6, RP11-3L10.2, FAT3, RP11-87O11.1, DRP2, TLL1, OR13K1P, RP11-93M12.1,
RP11-147K6.2, RP11-538P18.1, RPS4XP17, RP11-126D17.1, RP6-29D12.3, EEF1A1P15, RPS15AP9, TNPO1P3, GDF6, OR5P1P, RP11-214N15.5, RPL7P5, RPL36AP6, PRTG, KRT8P4, RPS23P7, RP11-272G22.2, RP11-313E4.1, RP11-3L10.3, AC099535.4, FTH1P5, UNC5C, AQP4, AC068137.13, SAR1AP1,
RPSAP28, RPL17P19, SPAG6, SEPTIN7P8, FREM2, TUBB2B, PGAM1P9, MS4A15, COX5BP1, PCDH7, RP11-344H11.5, PCDHGB6, RPL30P14, RP11-343B5.1, RPL4P3, EEF1A1P17, RP11-204K16.1, RPS4XP21, NOP56P2, RP11-697N18.1, CTB-85P21.1, RORB, RP11-369G6.2, AC009413.2, AC092013.1,
EEF1A1P12, AC006445.6, COP1P1, KRT13, ELAVL2, RP11-191H23.1, EEF1A1P16, RP11-229A12.2, WNT2B, RPS8P6, EEF1A1P10, MYL6P2, RBM20, PAICSP2, CERS3, EEF1A1P7, RPL4P4, RP11-416L21.2, NKX2-1, CTD-2538A21.1, PTP4A1P2, RP11-560G2.2, VDAC1P3, RP11-305L7.5, CRABP1,
AF131215.1, RPSAP31, DYNC2H1, AMY1C, QRFPR, RP11-508N12.3, AC098592.7, CLIC5, RP11-307I14.2, MEIS2, SOX11, C6orf118, AC079305.5, RPL34P33, SHC1P1, MTRNR2L13, AC108039.1, LRP1B, RPS3AP22, AC092573.2, PGAM1P2, RP11-388B24.4, RP11-361A23.3, SLIT2, RP1-154J13.3,
BNIP3P24, NPM1P43, RPS19P1, CDH7, SFRP2, SUCLA2P3, TRPM3, ANKRD45, RP11-613H2.2, RAD23BP2, BTF3P7, BMPR1A, ZNF286A, PCDHAC1, CCT4P1, MEGF10, RP11-367O10.1, RP11-44N17.2, EPHA4, CPAMD8, MTND4P1, SPTBN1, GS1-590J6.2, NPNT, WWP1P1,
S100G, MTRNR2L6, RPL17P20, RIMBP3C, IKZF2, AP000619.6, HNRNPH1P2, CHML, ZNF652P1, WASF1, ZNF732, OR56A1, FOXI3, PFN2, RP4-597J3.1, RPL10P1, RP11-52I18.1, VDAC1P10, EEF1B2P2, LIN28B, GTF2F2P1, OR13H1, CDV3P1, FOCAD, FTH1P2,
CTNNB1, TET1, UBE2WP1, RPL17P51, ZBBX, TGFB2, LIN28A, CNN2P10, RIOK3P1, MIB1, ACTN3, TP63, PLEKHG4B, CSDE1, PLLP, SBF2, PCDHB2, RPL17P25, NRCAM, RP11-543B16.2, RPSAP11, RP11-30K9.7, SBF1P1, TBCAP2, RAD1P1,
CCND2, RPL24P4, ZNF714, HMGA2, TEX19, PPP1R9A, RP3-486I3.4, HCN4, RP11-373A6.1, FZD3, CTD-2122P11.1, SNX6P1, RP11-811I15.1, RHOBTB3, RP11-753G20.2, FEN1P1, GRAMD2A, PTCHD4, TNPO1P2, MEST, IRX4, DSP, RP11-823P9.3, AC114755.4, RANBP17,
SOD2P1, ZNF208, BMP5, EDN3, HSP90AB1, ENTPD4, C1orf198, SEMA3D, TPM1, GFRA4, CYCSP48, RP11-30M20.1, CACUL1, DCLK3, PLEKHA8, SCAF8, VPS35, KDM5B, EEF1A1P29, RP1-172H20.4, NBEA, RP11-452K20.1, EDNRA, RAB11FIP1, RPS4XP10,
ARPP19, AL357140.1, RP11-51O6.1, DCTN5, CNGA2, ACVR2B, RP11-759L5.2, DCBLD2, RP11-235P11.1, PTPN13, RP11-313C15.2, KIF5B, RP13-34L8.7, ATP13A4, RBMS3, TTN, ZNF772, TRPC1, SESN3, RP11-524L6.2, CLUL1, PNKDP1, RP11-296A18.5, MTRNR2L1, ANKRD50,
SPSB4, RP11-77P16.1, WFDC5, CTC-260E6.12, CSRNP3, TMEM181, FRAS1, ZNF625, RPL7AP38, TENM3, RP4-580O19.2, GUCY1A2, HHLA2, IGF2BP1, ZNF676, CHD4, SLC7A11, RP1-154J13.2, ZIK1, EPGN, TAS2R9, FAM181A, HOXD1, DAPL1, DPYSL2
